# SCHEMBL3814469

Organism: Homo sapiens
Source: Probes & Drugs

Targets (97):
- TYK2 (tyrosine kinase 2): biochemical pActivity 6.8
- LIMK1 (LIM domain kinase 1): biochemical pActivity 5.9
- CSF1R (colony stimulating factor 1 receptor): biochemical pActivity 7.9
- BRSK1 (BR serine/threonine kinase 1): biochemical pActivity 6.2
- PIM1 (Pim-1 proto-oncogene, serine/threonine kinase): biochemical pActivity 6.5
- FYN (FYN proto-oncogene, Src family tyrosine kinase): biochemical pActivity 7.9
- CDK1 (cyclin dependent kinase 1): biochemical pActivity 7.7
- PRKD2 (protein kinase D2): biochemical pActivity 6.3
- FLT1 (fms related receptor tyrosine kinase 1): biochemical pActivity 7.7
- MELK (maternal embryonic leucine zipper kinase): biochemical pActivity 7.4
- IRAK4 (interleukin 1 receptor associated kinase 4): biochemical pActivity 7.5
- PLK4 (polo like kinase 4): biochemical pActivity 8.0
- BLK (BLK proto-oncogene, Src family tyrosine kinase): biochemical pActivity 8.0
- PAK4 (p21 (RAC1) activated kinase 4): biochemical pActivity 7.5
- CHEK1 (checkpoint kinase 1): biochemical pActivity 6.5
- KDR (kinase insert domain receptor): biochemical pActivity 7.5
- PRKCD (protein kinase C delta): biochemical pActivity 6.5
- PAK1 (p21 (RAC1) activated kinase 1): biochemical pActivity 6.5
- IGF1R (insulin like growth factor 1 receptor): biochemical pActivity 7.6
- ERBB4 (erb-b2 receptor tyrosine kinase 4): biochemical pActivity 6.7
- KIT (KIT proto-oncogene, receptor tyrosine kinase): biochemical pActivity 6.3
- FGFR3 (fibroblast growth factor receptor 3): biochemical pActivity 7.3
- INSR (insulin receptor): biochemical pActivity 8.2
- CDC7 (cell division cycle 7): biochemical pActivity 8.2
- CSNK2A1 (casein kinase 2 alpha 1): biochemical pActivity 8.4
- NTRK1 (neurotrophic receptor tyrosine kinase 1): biochemical pActivity 7.3
- EPHA2 (EPH receptor A2): biochemical pActivity 6.9
- TSSK1B (testis specific serine kinase 1B): biochemical pActivity 6.9
- MAPK8 (mitogen-activated protein kinase 8): biochemical pActivity 8.0
- MAPK9 (mitogen-activated protein kinase 9): biochemical pActivity 7.8
- ROCK1 (Rho associated coiled-coil containing protein kinase 1): biochemical pActivity 6.8
- HIPK2 (homeodomain interacting protein kinase 2): biochemical pActivity 7.7
- PKN2 (protein kinase N2): biochemical pActivity 6.2
- GSK3B (glycogen synthase kinase 3 beta): biochemical pActivity 8.2
- FLT4 (fms related receptor tyrosine kinase 4): biochemical pActivity 7.7
- RPS6KA3 (ribosomal protein S6 kinase A3): biochemical pActivity 7.3
- PLK1 (polo like kinase 1): biochemical pActivity 7.91
- DYRK3 (dual specificity tyrosine phosphorylation regulated kinase 3): biochemical pActivity 6.4
- NEK2 (NIMA related kinase 2): biochemical pActivity 7.7
- SLK (STE20 like kinase): biochemical pActivity 7.8
- MARK2 (microtubule affinity regulating kinase 2): biochemical pActivity 7.8
- TAOK1 (TAO kinase 1): biochemical pActivity 6.6
- CHEK2 (checkpoint kinase 2): biochemical pActivity 7.0
- PLK3 (polo like kinase 3): biochemical pActivity 7.9
- FGFR1 (fibroblast growth factor receptor 1): biochemical pActivity 7.5
- AKT1 (AKT serine/threonine kinase 1): biochemical pActivity 5.2
- TSSK2 (testis specific serine kinase 2): biochemical pActivity 6.1
- CSNK1A1 (casein kinase 1 alpha 1): biochemical pActivity 6.1
- PTK2B (protein tyrosine kinase 2 beta): biochemical pActivity 8.1
- ROCK2 (Rho associated coiled-coil containing protein kinase 2): biochemical pActivity 5.9
- LCK (LCK proto-oncogene, Src family tyrosine kinase): biochemical pActivity 7.4
- MAPK12 (mitogen-activated protein kinase 12): biochemical pActivity 5.8
- NEK4 (NIMA related kinase 4): biochemical pActivity 8.2
- MAPKAPK2 (MAPK activated protein kinase 2): biochemical pActivity 8.2
- MAP4K5 (mitogen-activated protein kinase kinase kinase kinase 5): biochemical pActivity 7.0
- CDK2 (cyclin dependent kinase 2): biochemical pActivity 7.8
- CLK2 (CDC like kinase 2): biochemical pActivity 7.5
- GSK3A (glycogen synthase kinase 3 alpha): biochemical pActivity 8.5
- CSNK1D (casein kinase 1 delta): biochemical pActivity 7.2
- MAPK1 (mitogen-activated protein kinase 1): biochemical pActivity 6.9
- ALK (ALK receptor tyrosine kinase): biochemical pActivity 7.0
- MINK1 (misshapen like kinase 1): biochemical pActivity 6.7
- ABL1 (ABL proto-oncogene 1, non-receptor tyrosine kinase): biochemical pActivity 6.9
- DCLK1 (doublecortin like kinase 1): biochemical pActivity 5.1
- MARK3 (microtubule affinity regulating kinase 3): biochemical pActivity 8.1
- JAK3 (Janus kinase 3): biochemical pActivity 7.2
- MAP4K2 (mitogen-activated protein kinase kinase kinase kinase 2): biochemical pActivity 8.1
- DAPK3 (death associated protein kinase 3): biochemical pActivity 6.7
- CDK5 (cyclin dependent kinase 5): biochemical pActivity 7.6
- PRKACA (protein kinase cAMP-activated catalytic subunit alpha): biochemical pActivity 6.5
- PRKCG (protein kinase C gamma): biochemical pActivity 6.5
- NTRK2 (neurotrophic receptor tyrosine kinase 2): biochemical pActivity 6.9
- SRC (SRC proto-oncogene, non-receptor tyrosine kinase): biochemical pActivity 7.5
- CDC42BPA (CDC42 binding protein kinase alpha): biochemical pActivity 6.1
- AXL (AXL receptor tyrosine kinase): biochemical pActivity 7.4
- SGK2 (serum/glucocorticoid regulated kinase 2): biochemical pActivity 6.7
- PDPK1 (3-phosphoinositide dependent protein kinase 1): biochemical pActivity 7.3
- CLK4 (CDC like kinase 4): biochemical pActivity 7.9
- PRKAA1 (protein kinase AMP-activated catalytic subunit alpha 1): biochemical pActivity 8.1
- MAP4K4 (mitogen-activated protein kinase kinase kinase kinase 4): biochemical pActivity 7.8
- ITK (IL2 inducible T cell kinase): biochemical pActivity 7.8
- HIPK4 (homeodomain interacting protein kinase 4): biochemical pActivity 6.1
- CHUK (component of inhibitor of nuclear factor kappa B kinase complex): biochemical pActivity 5.5
- CAMK1 (calcium/calmodulin dependent protein kinase I): biochemical pActivity 6.1
- RPS6KB1 (ribosomal protein S6 kinase B1): biochemical pActivity 6.8
- DYRK1A (dual specificity tyrosine phosphorylation regulated kinase 1A): biochemical pActivity 8.2
- SRPK1 (SRSF protein kinase 1): biochemical pActivity 5.2
- AURKB (aurora kinase B): biochemical pActivity 8.2
- MET (MET proto-oncogene, receptor tyrosine kinase): biochemical pActivity 7.4
- PTK2 (protein tyrosine kinase 2): biochemical pActivity 8.2
- FLT3 (fms related receptor tyrosine kinase 3): biochemical pActivity 7.7
- CSNK1G2 (casein kinase 1 gamma 2): biochemical pActivity 6.2
- LYN (LYN proto-oncogene, Src family tyrosine kinase): biochemical pActivity 7.6
- PRKD3 (protein kinase D3): biochemical pActivity 6.5
- STK3 (serine/threonine kinase 3): biochemical pActivity 7.5
- JAK2 (Janus kinase 2): biochemical pActivity 7.6
- RET (ret proto-oncogene): biochemical pActivity 7.6
